CHLA10
Homo sapiens, Harmonizome dataset DepMap CRISPR Gene Dependency

Ewing Sarcoma cell line (Cancer Dependency Map)

Link: https://depmap.org/portal/cell_line/ACH-001029
Set type: cell line
Association: gene-cell line associations by sensitivity of cell line to gene knockdown
Measurement: relative cell proliferation

Genes (203):
NEUROD6, INSR, CDH11, IRS4, RABL3, TXNRD2, MIF, IGF2BP1, ZDHHC16, YBEY, NR2C2, FLI1, SEC23A, ZFAT, ZNF710, SLCO4A1, MAN1A2, TMEM209, ENC1, BID, TSSK2, STOML2, SBNO2, SMARCC1, KDM4B,
SIN3B, MOB3A, LDLR, MTRFR, MPV17L2, MIEF1, TXN2, METAP1D, MECR, RTL10, MCTS1, TRA2A, HIBCH, MON2, TXNDC17, ZDHHC8, BRWD3, SLC22A9, TDP2, SPMIP9, TTC28, PTPRZ1, HERC3, IGSF8, CITED2,
CYB5D1, ZFR, PPP4R3A, SLC27A4, NSUN3, EMID1, TFB1M, TRIR, OR14I1, PROM2, GDF11, RANGRF, RMND1, MRPL42, CCDC88A, MTG1, C22orf39, MAP2K6, DNAJC19, CATIP, CPAP, OXSM, ADGRL3, NDUFAF5, RTL8C,
NUBPL, GTPBP8, CCDC68, ACAD9, ASB18, AMPD1, TOMM6, RHOXF2, GTF3C6, MOSMO, REXO2, EIPR1, CRYBA2, CKLF, FAABTP, JTB, CEP152, MDC1, COQ3, ATMIN, WIZ, CNTNAP3, MS4A15, DCAF15, COQ8B,
HAO2, MRPL22, MTO1, PCNT, CRHR1, RCN3, GRSF1, RTN4IP1, POU3F1, CFAP410, MS4A10, DNAJC22, PDE4A, YME1L1, DHX30, ECRG4, TIMM8A, CMC1, CRYBA4, MIPEP, ZNF622, POLG, GSC2, ATPAF2, NDUFAF7,
FAM53C, NOA1, UBE2G2, EDC4, ACAD10, PDE12, DDX19A, VCAN, SLC43A3, BLTP2, FKBPL, GLRX3, HECA, KLRC2, COX14, IBA57, FASTKD5, PF4V1, PXYLP1, CARS2, C14orf180, MRPS17, PI4KB, DPF3, SCNM1,
GIMAP4, HDAC2, DAZAP1, ACSL3, METTL13, NAA30, POTEM, SPAG9, MRPS18C, MRPL2, SLC25A51, MRM2, SDR42E1, MRM3, CDIN1, MB, ZNF366, USP14, GFM2, MIB1, KCND3, OR4D6, MBLAC2, POLG2, DARS2,
SLC30A9, FRAT2, CNTNAP3B, LUC7L2, SMPD4, TMEM216, AKNA, TMEM98, VWCE, LIG1, SBSPON, PPIH, RSRP1, NFU1, SNX20, PDSS2, PARD6A, BSN, GABRE, SLC25A26, MT1M, MRPL20, NAA35, DNMT3B, CARNMT1,
AMIGO1, CCNC, PIH1D1
